Organism: Candida albicans SC5314
Source: Gene Ontology annotations
Aspect: cellular component
Evidence codes: IBA biological aspect of ancestor; IEA electronic annotation

Genes annotated directly (1):
- CAALFM_C109840CA (uncharacterized protein): colocalizes with, IBA

Genes annotated directly: located in, IEA (6):
CAALFM_C306520CA CAALFM_C403850WA KAR2 CAALFM_C306440WA CAALFM_CR03930CA CAALFM_C104200CA

Further genes annotated to more specific terms (2):
CAALFM_C602930WA, CAALFM_C204730WA

GO term: nuclear membrane
Either of the lipid bilayers that surround the nucleus and form the nuclear envelope; excludes the intermembrane space.
Identifier: GO:0031965
Parent terms: is a organelle membrane; part of nuclear envelope
Child terms with annotated genes: nuclear inner membrane (1); nuclear outer membrane (1)
